ACVRL1 (activin A receptor like type 1)
Homo sapiens, KEA3, Cheng.PPI library

Content: binding partners compiled by Cheng and colleagues

Interacting proteins (9):
SNX6, XIAP, TGFBR1, ENG, TGFB3, TGFB1, TGFBR2, ACVR2A, TGFBRAP1
